Organism: Homo sapiens
Source: miEAA, GO Annotations indirect mature

microRNAs (296):
hsa-let-7a-3p, hsa-let-7a-5p, hsa-let-7b-3p, hsa-let-7b-5p, hsa-let-7c-5p, hsa-let-7e-5p, hsa-let-7f-1-3p, hsa-miR-1-3p, hsa-miR-101-3p, hsa-miR-101-5p, hsa-miR-103a-3p, hsa-miR-106a-5p, hsa-miR-106b-5p, hsa-miR-107, hsa-miR-10a-5p, hsa-miR-10b-5p, hsa-miR-1207-5p, hsa-miR-1228-3p, hsa-miR-125a-5p, hsa-miR-125b-5p, hsa-miR-1275, hsa-miR-1277-5p, hsa-miR-128-3p, hsa-miR-1301-3p, hsa-miR-1302,
hsa-miR-1303, hsa-miR-1321, hsa-miR-1343-5p, hsa-miR-143-5p, hsa-miR-144-3p, hsa-miR-148a-3p, hsa-miR-148b-3p, hsa-miR-149-3p, hsa-miR-149-5p, hsa-miR-151a-3p, hsa-miR-152-3p, hsa-miR-155-3p, hsa-miR-155-5p, hsa-miR-16-5p, hsa-miR-17-5p, hsa-miR-181a-5p, hsa-miR-182-3p, hsa-miR-182-5p, hsa-miR-185-5p, hsa-miR-190a-3p, hsa-miR-193b-3p, hsa-miR-197-3p, hsa-miR-203a-3p, hsa-miR-2052, hsa-miR-20a-5p,
hsa-miR-20b-5p, hsa-miR-21-5p, hsa-miR-2110, hsa-miR-216b-5p, hsa-miR-218-5p, hsa-miR-22-3p, hsa-miR-223-3p, hsa-miR-223-5p, hsa-miR-23a-3p, hsa-miR-24-3p, hsa-miR-2467-3p, hsa-miR-25-3p, hsa-miR-26b-5p, hsa-miR-27a-3p, hsa-miR-27b-3p, hsa-miR-28-5p, hsa-miR-296-3p, hsa-miR-299-5p, hsa-miR-29a-3p, hsa-miR-29c-3p, hsa-miR-300, hsa-miR-3065-5p, hsa-miR-3122, hsa-miR-3138, hsa-miR-3150a-3p,
hsa-miR-3154, hsa-miR-3156-3p, hsa-miR-3175, hsa-miR-3177-3p, hsa-miR-3192-5p, hsa-miR-32-5p, hsa-miR-320a-3p, hsa-miR-320c, hsa-miR-329-5p, hsa-miR-331-3p, hsa-miR-335-5p, hsa-miR-33a-5p, hsa-miR-342-3p, hsa-miR-342-5p, hsa-miR-34a-5p, hsa-miR-34c-5p, hsa-miR-3529-3p, hsa-miR-3611, hsa-miR-3616-3p, hsa-miR-363-3p, hsa-miR-3650, hsa-miR-365a-3p, hsa-miR-365b-3p, hsa-miR-367-3p, hsa-miR-3672,
hsa-miR-3678-3p, hsa-miR-3681-5p, hsa-miR-369-3p, hsa-miR-374a-5p, hsa-miR-374b-5p, hsa-miR-378a-3p, hsa-miR-379-3p, hsa-miR-380-3p, hsa-miR-381-3p, hsa-miR-384, hsa-miR-3913-5p, hsa-miR-3924, hsa-miR-3937, hsa-miR-3944-5p, hsa-miR-3978, hsa-miR-410-3p, hsa-miR-411-3p, hsa-miR-421, hsa-miR-4252, hsa-miR-4259, hsa-miR-4270, hsa-miR-4271, hsa-miR-4286, hsa-miR-4290, hsa-miR-4298,
hsa-miR-4301, hsa-miR-4306, hsa-miR-4328, hsa-miR-4425, hsa-miR-4434, hsa-miR-4436b-3p, hsa-miR-4441, hsa-miR-4474-3p, hsa-miR-4493, hsa-miR-4495, hsa-miR-4499, hsa-miR-449a, hsa-miR-449b-5p, hsa-miR-450a-2-3p, hsa-miR-4516, hsa-miR-4520-3p, hsa-miR-4524a-3p, hsa-miR-4524b-3p, hsa-miR-4525, hsa-miR-4531, hsa-miR-4632-5p, hsa-miR-4635, hsa-miR-4639-5p, hsa-miR-4640-5p, hsa-miR-4644,
hsa-miR-4651, hsa-miR-4663, hsa-miR-4664-5p, hsa-miR-4665-5p, hsa-miR-4666a-3p, hsa-miR-4668-5p, hsa-miR-4670-3p, hsa-miR-4688, hsa-miR-4693-3p, hsa-miR-4698, hsa-miR-4701-5p, hsa-miR-4716-3p, hsa-miR-4722-5p, hsa-miR-4723-5p, hsa-miR-4725-3p, hsa-miR-4726-5p, hsa-miR-4728-5p, hsa-miR-4739, hsa-miR-4743-5p, hsa-miR-4756-5p, hsa-miR-4763-3p, hsa-miR-4768-3p, hsa-miR-4779, hsa-miR-4796-3p, hsa-miR-483-3p,
hsa-miR-484, hsa-miR-486-3p, hsa-miR-495-3p, hsa-miR-5010-5p, hsa-miR-5011-5p, hsa-miR-503-5p, hsa-miR-505-3p, hsa-miR-510-3p, hsa-miR-515-5p, hsa-miR-5189-3p, hsa-miR-518a-5p, hsa-miR-519d-3p, hsa-miR-520g-3p, hsa-miR-520h, hsa-miR-526b-5p, hsa-miR-527, hsa-miR-532-3p, hsa-miR-548ag, hsa-miR-548ai, hsa-miR-548aw, hsa-miR-548ba, hsa-miR-548m, hsa-miR-5688, hsa-miR-5692a, hsa-miR-5692b,
hsa-miR-5692c, hsa-miR-5694, hsa-miR-5698, hsa-miR-570-5p, hsa-miR-5703, hsa-miR-571, hsa-miR-574-5p, hsa-miR-579-3p, hsa-miR-582-5p, hsa-miR-588, hsa-miR-590-3p, hsa-miR-595, hsa-miR-605-3p, hsa-miR-6069, hsa-miR-6077, hsa-miR-608, hsa-miR-6080, hsa-miR-6090, hsa-miR-6124, hsa-miR-6126, hsa-miR-6132, hsa-miR-6134, hsa-miR-615-3p, hsa-miR-625-5p, hsa-miR-637,
hsa-miR-6504-3p, hsa-miR-656-3p, hsa-miR-661, hsa-miR-663b, hsa-miR-664b-3p, hsa-miR-671-5p, hsa-miR-6721-5p, hsa-miR-6732-5p, hsa-miR-6735-5p, hsa-miR-6743-5p, hsa-miR-6749-3p, hsa-miR-675-5p, hsa-miR-6752-5p, hsa-miR-6753-5p, hsa-miR-6754-5p, hsa-miR-6762-5p, hsa-miR-6763-5p, hsa-miR-6770-5p, hsa-miR-6780b-5p, hsa-miR-6782-5p, hsa-miR-6783-5p, hsa-miR-6785-5p, hsa-miR-6794-5p, hsa-miR-6810-5p, hsa-miR-6818-5p,
hsa-miR-6823-5p, hsa-miR-6824-5p, hsa-miR-6825-5p, hsa-miR-6827-5p, hsa-miR-6836-5p, hsa-miR-6840-3p, hsa-miR-6842-5p, hsa-miR-6845-5p, hsa-miR-6849-5p, hsa-miR-6852-5p, hsa-miR-6857-5p, hsa-miR-6864-3p, hsa-miR-6864-5p, hsa-miR-6867-5p, hsa-miR-6870-5p, hsa-miR-6879-5p, hsa-miR-6883-5p, hsa-miR-7-1-3p, hsa-miR-7-2-3p, hsa-miR-7-5p, hsa-miR-7108-5p, hsa-miR-7110-5p, hsa-miR-7111-5p, hsa-miR-7112-5p, hsa-miR-7113-5p,
hsa-miR-7159-5p, hsa-miR-7160-5p, hsa-miR-744-5p, hsa-miR-7515, hsa-miR-765, hsa-miR-770-5p, hsa-miR-7843-5p, hsa-miR-8055, hsa-miR-8077, hsa-miR-8083, hsa-miR-873-3p, hsa-miR-877-5p, hsa-miR-92a-1-5p, hsa-miR-92a-3p, hsa-miR-93-3p, hsa-miR-93-5p, hsa-miR-939-5p, hsa-miR-95-5p, hsa-miR-9500, hsa-miR-98-3p, hsa-miR-98-5p

microRNA set: regulation of autophagy of mitochondrion (GO:1903146)
